BR serine/threonine kinase 1 (BRSK1)
Therapeutic Target Database, literature-reported target

Gene: BRSK1
Synonyms: hSAD1; Synapses of Amphids Defective homolog 1; Serine/threonine-protein kinase SAD-B; Serine/threonine-protein kinase BRSK1; SADB; SAD1 homolog; SAD1; KIAA1811; Brain-specific serine/threonine-protein kinase 1; Brain-selective kinase 1; BR serine/threonine-protein kinase 1
EC number: EC 2.7.11.1
Function: Serine/threonine-protein kinase that plays a key role in polarization of neurons and centrosome duplication. Phosphorylates CDC25B, CDC25C, MAPT/TAU, RIMS1, TUBG1, TUBG2 and WEE1. Following phosphorylation and activation by STK11/LKB1, acts as a key regulator of polarization of cortical neurons, probably by mediating phosphorylation of microtubule-associated proteins such as MAPT/TAU at 'Thr-529' and 'Ser-579'. Also regulates neuron polarization by mediating phosphorylation of WEE1 at 'Ser-642' in post-mitotic neurons, leading to down-regulate WEE1 activity in polarized neurons. In neurons, localizes to synaptic vesicles and plays a role in neurotransmitter release, possibly by phosphorylating RIMS1. Also acts as a positive regulator of centrosome duplication by mediating phosphorylation of gamma-tubulin (TUBG1 and TUBG2) at 'Ser-131', leading to translocation of gamma-tubulin and its associated proteins to the centrosome. Involved in the UV-induced DNA damage checkpoint response, probably by inhibiting CDK1 activity through phosphorylation and activation of WEE1, and inhibition of CDC25B and CDC25C.

Drugs by highest clinical status
Investigative: CCT244747 (inhibitor)
